# VENTX (VENT homeobox)

Organism: Homo sapiens
Source: ChEA3 tissue library, lung
Content: genes co-expressed with the factor in samples of this tissue

Co-expressed genes (300):
KY, AC002314.4, AZU1, H3P4, OR51E2, ZNF90P3, ARGFX, MARCKSL1P2, ARGFXP1, ZNF781, H4C1, GPR137C, PLCD4, AMT, WDR31, DACT3, AP000721.4, DDX25, CTD-2369P2.10, TUBD1, PTCH2, ANKRD30B, ADGRD2, ST8SIA1, MRPS17P1,
SEC22A, OR2T2, POMZP3, NPHP1, NOX5, RP13-198D9.4, NEK4, GTF2IRD2, AC098614.2, CHAF1B, H2BC2P, TSPAN10, RP11-285M22.2, SHF, WNK4, H4C9, ZNF500, LGR6, PCDHGB8P, RP11-231P20.6, TMEM120B, EBLN1, H2BC3, SLC24A4, ATP5PD,
OR7D2, RP11-354K4.1, GREB1, ZSCAN5A, RP11-473P24.2, OR2M3, H4C11, TTI2, FKRP, H4C2, TSPY6P, KIAA0586, S1PR3, ZNF277, GNPTAB, H2AC12, SLC1A6, HLCS, MROH8, C3orf70, TCF7L1, CICP9, H3C13, SIAE, AL354828.1,
SLC25A1P3, H3C12, EFCAB12, SLC28A2, ZNF638, OAZ3, PLA2G4D, OSBPL10, C5orf63, DAGLB, ZNF835, ISCA1, REXO1L11P, ERVW-2, MIGA1, CICP1, DNAL1, U91328.2, SPIB, SUMO2P17, OR9Q2, GOLGA2P9, NUGGC, TMEM130, LASP1NB,
RTCA, ZGLP1, CTD-2342I9.1, DBP, SALL4P1, PSPN, ZSWIM1, PGBD4, GPR4, ZFR2, MAPK12, SERAC1, FAM197Y4, CTC1, E2F3P2, HEMK1, VTI1A, CDY19P, TMEM266, ZAR1L, TOR3A, KATNBL1P4, REXO1L9P, UAP1L1, FGD2,
C20orf144, PRELID1P2, E2F4P1, HES7, KRTAP10-2, LCE1C, ENPP7P8, ANKRD13D, CTD-2335L22.6, FGF18, ZNF623, NPAP1P3, KLHL2, RIMBP3, DDX19A, H2BP2, TMEM248P1, C5AR2, MAPK9, RP11-572H4.1, TSPY17P, AC090283.3, OR4F16, OR4F29, AC009947.5,
RP11-293D9.2, CTD-2351A8.1, SPATA32, LORICRIN, MTMR9LP, AC011225.1, MTCYBP24, ODAPH, RP11-419N10.6, OR6C7P, H3C15, H3C14, H4C12, RP11-5P18.11, LCE3E, ICA1L, H4C13, SPRR2G, SLC16A10, OR5D2P, CCL28, RP11-72M10.7, H2AC7, AC111200.2, AC016696.1,
ZNF556, PLEKHJ1, OR2E1P, ANKS1B, YIPF4, ZNF383, KPLCE, AC013467.1, RP11-67H24.1, SYAP1, PRYP6, PTGIR, SGO1, SUZ12P1, ENO1P2, PRMT7, CCL16, AC018865.5, RP11-358N4.3, HAUS5, RP11-153F5.3, ATG16L2, H2AC4, RP11-691F15.1, FMO8P,
H2BC11, RP11-229P13.2, CTD-2179L22.1, NDRG3, RP11-782E2.2, RP11-268P4.2, AGPAT5P1, RP11-566K19.12, CTC-281F24.3, TCF23, UBE2Q2P1, ZNF329, AP1M1, ZNF333, CAPZA3, ZNF778, MTHFD2P1, TMEM72, RP11-292K15.2, RP11-154D9.1, TMEM235, RP11-451F14.1, LCE2D, CPT2, RBPMS2P1,
AC006499.2, FBXO48, RP11-43P5.1, MORF4L1P7, NGRN, H4C15, TRIM72, KIN, PRKACG, GTF3C5, PGPEP1, CCDC24, ACSF2, ZNF527, MRPS36P4, GRM3, ZNF382, DPP9, CELF4, H4C14, LRRC30, SCUBE1, GPATCH2, AQP7P2, CUBNP1,
MON1B, DAND5, FMR1, WFDC10A, KIF6, AK3P4, ZNF557, MS4A2, RPL7P30, IRX1P1, OR13C1P, INTS10, CXorf66, GOLGA8R, H2BC27P, AC135999.2, ASB18, CNR2, RP11-1042B17.4, RP4-738P15.4, SCAND3, EHMT1, SULT1A1, LCE3D, ZNF624,
KB-1433G4.1, CDC5L, PKD1L2, TBL1YP1, NLRP8, TMEM107, AZGP1P2, ZNF3, H4C6, NMNAT1, TRAPPC2P2, CLUHP5, TRBV12-2, SLC25A45, MYOG, GPALPP1, DEF8, RP11-497H16.5, KCNMB4, INPP5B, XYLT2, KCNMB1, USE1, FLYWCH1P1, XKR5
